doxepin
Homo sapiens, DSigDB

Evidence: PubChem bioassay activity

Targets (4):
- CYP2D6 (cytochrome P450 family 2 subfamily D member 6 (gene/pseudogene)): Potency 3.1623 uM; Potency 3.9811 uM; Potency 15.8489 uM
- DRD1 (dopamine receptor D1): Potency 2.2387 uM
- ALDH1A1 (aldehyde dehydrogenase 1 family member A1): Potency 17.7828 uM
- CYP1A2 (cytochrome P450 family 1 subfamily A member 2)
